Gene list: signal transduction downstream of smoothened (GO:0007227)
Species: Danio rerio
Database: FishEnrichr library GO Biological Process GeneRIF Predicted zscore
Set type: genes predicted for the term from their co-expression with genes already linked to it

Genes (84):
arxa, ascl1a, ascl1b, bmp3, ccndx, cdh2, cdkn1ca, cdon, cep131, cldn5a, col18a1a, col2a1a, col9a1b, crabp2a, crb1, cyp26c1, dbx1b, dla, dld, egf, entpd5a, ewsr1a, fezf2, fgfr2, fgfr3,
frem1b, fzd7a, gbx2, gli1, gli2a, gli2b, gnrh2, greb1, her12, her2, her8a, hmx1, hoxb1a, hoxd4a, igf2bp1, ihhb, isl2a, lama1, meox1, mkxa, neurog1, nkx2.4b, nkx6-2, nog1, notch3,
nr2f1a, olig4, otpb, otx2a, otx2b, pax3b, pax6a, pax6b, pitx3, plod1a, pmela, rasl11b, ripply1, robo4, s1pr1, sema3d, serpinh1b, sfrp5, shhb, six3b, slc24a5, slc45a2, sox11a, sox2, sox9b,
sparc, stra6, tbx2a, tbxta, vax1, vsx2, wnt16, wnt3a, zbtb16a
